Organism: Homo sapiens
Source: DSigDB
Evidence: approved drug, ChEMBL activity

Targets (1):
- IDH1 (isocitrate dehydrogenase (NADP(+)) 1): Potency 18356.4 nM

Compound: Protriptyline hydrochloride
